positive regulation of adaptive immune memory response
Macaca mulatta, Gene Ontology annotations

Any process that activates or increases the frequency, rate or extent of adaptive immune memory response.

Identifier: GO:1905676
Synonyms: up regulation of adaptive immune memory response; up-regulation of adaptive immune memory response; upregulation of adaptive immune memory response
Parent terms: is a positive regulation of adaptive immune response; is a regulation of adaptive immune memory response
Regulates: positively regulates adaptive immune memory response
Aspect: biological process
Evidence codes: IEA electronic annotation

Genes annotated directly (1):
- CD81 (CD81 molecule): involved in, IEA
